microRNA set: GO0016363 nuclear matrix
Species: Homo sapiens
Database: miEAA, miRWalk GO mature

microRNAs (139):
hsa-miR-138-5p, hsa-miR-24-3p, hsa-miR-1229-3p, hsa-miR-380-5p, hsa-miR-128-3p, hsa-miR-99a-5p, hsa-miR-340-5p, hsa-miR-125b-5p, hsa-miR-455-3p, hsa-miR-194-5p, hsa-miR-96-5p, hsa-miR-183-5p, hsa-miR-320b, hsa-miR-124-3p, hsa-miR-19b-3p, hsa-miR-31-5p, hsa-miR-193a-5p, hsa-mir-31, hsa-miR-34b-5p, hsa-miR-421, hsa-miR-454-3p, hsa-miR-222-3p, hsa-miR-326, hsa-miR-335-5p, hsa-miR-505-5p,
hsa-miR-29a-3p, hsa-miR-135a-5p, hsa-miR-369-5p, hsa-miR-608, hsa-miR-148b-3p, hsa-miR-93-3p, hsa-miR-27b-3p, hsa-miR-21-5p, hsa-miR-141-3p, hsa-miR-485-5p, hsa-miR-18a-3p, hsa-let-7d-5p, hsa-miR-424-5p, hsa-miR-155-5p, hsa-miR-30d-5p, hsa-miR-3200-3p, hsa-miR-192-5p, hsa-miR-142-3p, hsa-miR-548b-3p, hsa-miR-1260b, hsa-miR-15a-5p, hsa-miR-125a-5p, hsa-miR-375-3p, hsa-miR-521, hsa-miR-605-5p,
hsa-miR-296-3p, hsa-miR-484, hsa-miR-590-3p, hsa-miR-320a-3p, hsa-miR-103a-3p, hsa-miR-940, hsa-miR-215-5p, hsa-miR-198, hsa-miR-1285-3p, hsa-miR-1226-3p, hsa-miR-1301-3p, hsa-miR-29b-3p, hsa-miR-200b-3p, hsa-miR-378a-5p, hsa-miR-193b-3p, hsa-miR-218-5p, hsa-miR-27a-3p, hsa-miR-18a-5p, hsa-miR-301a-3p, hsa-miR-197-3p, hsa-miR-106b-5p, hsa-miR-615-3p, hsa-miR-148a-3p, hsa-miR-26a-5p, hsa-miR-324-3p,
hsa-miR-92b-3p, hsa-miR-130b-3p, hsa-miR-30a-5p, hsa-miR-10a-5p, hsa-miR-3181, hsa-miR-130a-3p, hsa-miR-195-5p, hsa-miR-34a-5p, hsa-miR-10a-3p, hsa-miR-877-5p, hsa-let-7e-5p, hsa-miR-10b-5p, hsa-miR-877-3p, hsa-miR-26b-5p, hsa-miR-93-5p, hsa-miR-196a-5p, hsa-miR-423-5p, hsa-miR-339-5p, hsa-miR-214-3p, hsa-miR-32-5p, hsa-miR-652-3p, hsa-miR-143-3p, hsa-miR-16-5p, hsa-miR-504-5p, hsa-miR-29c-3p,
hsa-miR-150-5p, hsa-miR-331-3p, hsa-miR-19a-3p, hsa-miR-181a-5p, hsa-miR-423-3p, hsa-miR-146a-5p, hsa-miR-17-5p, hsa-miR-30c-5p, hsa-miR-361-3p, hsa-miR-378a-3p, hsa-miR-30b-5p, hsa-miR-448, hsa-miR-149-5p, hsa-let-7a-5p, hsa-miR-744-5p, hsa-miR-15b-5p, hsa-miR-769-3p, hsa-miR-92a-3p, hsa-miR-125a-3p, hsa-miR-760, hsa-miR-186-5p, hsa-miR-612, hsa-miR-7-5p, hsa-miR-122-5p, hsa-let-7b-5p,
hsa-miR-30e-5p, hsa-miR-1-3p, hsa-miR-342-3p, hsa-miR-185-5p, hsa-let-7f-1-3p, hsa-miR-101-3p, hsa-miR-107, hsa-miR-191-5p, hsa-miR-25-3p, hsa-miR-373-3p, hsa-miR-324-5p, hsa-miR-34c-5p, hsa-miR-221-3p, hsa-miR-30c-2-3p
